Set: PMC4521181-oncsis201520x8.pdf-57-GLI1 GLI1
Species: Homo sapiens
Database: Enrichr library Rummagene transcription factors
Study: PMC4521181
Set type: gene sets mined from supplementary tables of open-access papers
Resource: https://rummagene.com/

Genes (80):
- HNRNPA1L3 (heterogeneous nuclear ribonucleoprotein A1 like 3)
- CAND2 (cullin associated and neddylation dissociated 2 (putative))
- TRMU (tRNA mitochondrial 2-thiouridylase)
- APOBEC2 (apolipoprotein B mRNA editing enzyme catalytic subunit 2)
- HPSE (heparanase)
- SLC9B2 (solute carrier family 9 member B2)
- MPZL1 (myelin protein zero like 1)
- DDHD1 (DDHD domain containing 1)
- FIGN (fidgetin, microtubule severing factor)
- RPS6KA3 (ribosomal protein S6 kinase A3)
- ASCC3 (activating signal cointegrator 1 complex subunit 3)
- SGSM2 (small G protein signaling modulator 2)
- SPRR4 (small proline rich protein 4)
- SYNPO2 (synaptopodin 2)
- TFG (trafficking from ER to golgi regulator)
- HNRNPA1 (heterogeneous nuclear ribonucleoprotein A1)
- GSDMD (gasdermin D)
- KRTAP4-7 (keratin associated protein 4-7)
- CNTROB (centrobin, centriole duplication and spindle assembly protein)
- FUT4 (fucosyltransferase 4)
- IVNS1ABP (influenza virus NS1A binding protein)
- KRTAP4-6 (keratin associated protein 4-6)
- DDX27 (DEAD-box helicase 27)
- SLC4A5 (solute carrier family 4 member 5)
- MICAL2 (microtubule associated monooxygenase, calponin and LIM domain containing 2)
- TAFA5 (TAFA chemokine like family member 5)
- FSHR (follicle stimulating hormone receptor)
- ETNK1 (ethanolamine kinase 1)
- PBX4 (PBX homeobox 4)
- PHYHIPL (phytanoyl-CoA 2-hydroxylase interacting protein like)
- KRTAP4-12 (keratin associated protein 4-12)
- PIEZO1 (piezo type mechanosensitive ion channel component 1 (Er blood group))
- TMEM200B (transmembrane protein 200B)
- CD19 (CD19 molecule)
- PPOX (protoporphyrinogen oxidase)
- OLFM4 (olfactomedin 4)
- TOR4A (torsin family 4 member A)
- AIP (AHR interacting HSP90 co-chaperone)
- GPR137C (G protein-coupled receptor 137C)
- HOXC12 (homeobox C12)
- SYCE2 (synaptonemal complex central element protein 2)
- SAAL1 (serum amyloid A like 1)
- HNRNPA1L2 (heterogeneous nuclear ribonucleoprotein A1 like 2)
- BORCS5 (BLOC-1 related complex subunit 5)
- STAG2 (STAG2 cohesin complex component)
- BMP2 (bone morphogenetic protein 2)
- PGAP1 (post-GPI attachment to proteins inositol deacylase 1)
- RIC8A (RIC8 guanine nucleotide exchange factor A)
- HPCAL1 (hippocalcin like 1)
- MYD88 (MYD88 innate immune signal transduction adaptor)
- KCNG4 (potassium voltage-gated channel modifier subfamily G member 4)
- PPP4R3C (protein phosphatase 4 regulatory subunit 3C)
- PRKCSH (PRKCSH beta subunit of glucosidase II)
- AEN (apoptosis enhancing nuclease)
- PKN1 (protein kinase N1)
- CCNB2 (cyclin B2)
- RGCC (regulator of cell cycle)
- RPL7 (ribosomal protein L7)
- ENO1 (enolase 1)
- KCTD10 (potassium channel tetramerization domain containing 10)
- TYW5 (tRNA-yW synthesizing protein 5)
- HSPB9 (heat shock protein family B (small) member 9)
- PLEKHA7 (pleckstrin homology domain containing A7)
- SAMD3 (sterile alpha motif domain containing 3)
- SYPL1 (synaptophysin like 1)
- KRTAP4-11 (keratin associated protein 4-11)
- GPD2 (glycerol-3-phosphate dehydrogenase 2)
- SLC24A1 (solute carrier family 24 member 1)
- CD47 (CD47 molecule)
- TIA1 (TIA1 cytotoxic granule associated RNA binding protein)
- DCTN5 (dynactin subunit 5)
- GPR20 (G protein-coupled receptor 20)
- CDK16 (cyclin dependent kinase 16)
- SDAD1 (SDA1 domain containing 1)
- AKR1D1 (aldo-keto reductase family 1 member D1)
- OSR2 (odd-skipped related transciption factor 2)
- SCN1A (sodium voltage-gated channel alpha subunit 1)
- DNMT1 (DNA methyltransferase 1)
- NVL (nuclear VCP like)
- ZNF598 (zinc finger protein 598, E3 ubiquitin ligase)
